GO term: positive regulation of cardiac endothelial to mesenchymal transition
Species: Gallus gallus
Database: Gene Ontology annotations
Description: Any process that activates or increases the frequency, rate or extent of cardiac endothelial to mesenchymal trnasition.
Identifier: GO:0062000
Parent terms: is a positive regulation of cell differentiation; is a positive regulation of multicellular organismal process; is a regulation of cardiac endothelial to mesenchymal transition
Regulates: positively regulates cardiac endothelial to mesenchymal transition
Aspect: biological process
Evidence codes: IEA electronic annotation

Genes annotated directly (1):
- GATA5 (GATA binding protein 5): involved in, IEA
